Cell type: Cytotoxic T cell, Liver
Species: Homo sapiens
Database: CellMarker 2.0
Cell Ontology: CL:0000910
Papers: Isolation, Cryopreservation, and Immunophenotyping of Human Peripheral Blood Mononuclear Cells. Current protocols in toxicology 2017 (PMID 29117436) | Liver Immune Profiling Reveals Pathogenesisand Therapeutics for Biliary Atresia. Cell 2020 (PMID 33248023) | Adaptation of Imaging Mass Cytometry to Explore the Single Cell Alloimmune Landscape of Liver Transplant Rejection. Frontiers in immunology 2022 (PMID 35432320)
Tissue: Liver
Condition: normal

Marker genes (4):
- CD3: experiment (PMID 29117436)
- CD8A (CD8 subunit alpha): reported as CD8; experiment (PMID 29117436, 35432320)
- GZMA (granzyme A): experiment (PMID 33248023)
- GZMK (granzyme K): experiment (PMID 33248023)
